# vascular associated smooth muscle cell migration

Organism: Homo sapiens
Source: Gene Ontology annotations
Aspect: biological process
Evidence codes: IEA electronic annotation

The orderly movement of a vascular associated smooth muscle cell from one site to another.

Genes annotated directly (2):
- DDIT3 (DNA damage inducible transcript 3): involved in, IEA
- PRNP (prion protein (Kanno blood group)): involved in, IEA

Identifier: GO:1904738
Synonyms: vascular smooth muscle cell migration
Parent terms: is a smooth muscle cell migration
